Agenesis of the dorsal pancreas
Homo sapiens, Enrichr library Rare Diseases AutoRIF Gene Lists

Set type: genes associated with a disease
Resource: https://amp.pharm.mssm.edu/geneshot/

Genes (14):
ALDH1A2, BCR, DAP, GATA4, GCK, HNF1B, INS, KIN, PDX1, PTF1A, RDH10, SOX17, SOX7, SOX9
